TARDBP-related predominantly upper-limb distal myopathy
Homo sapiens, GenCC gene-disease validity submissions

Identifier: MONDO:0979359

Genes (1):
- TARDBP (TAR DNA binding protein): supportive (autosomal dominant, Orphanet) PMID:38079474
